Organism: Rattus norvegicus
Source: Alliance of Genome Resources disease annotations
Evidence codes: IEA electronic annotation

Associated genes (1):
- Mbtps1 (membrane-bound transcription factor peptidase, site 1): implicated via orthology, IEA based on MBTPS1 (Hsa)

Disease: spondyloepiphyseal dysplasia Kondo-Fu type
A spondyloepiphyseal dysplasia that has material basis in homozygous or compound heterozygous mutation in the MBTPS1 gene on chromosome 16q23.3-q24.1.
Identifier: DOID:0112283
Synonyms: MBTPS1-RELATED CONDITION; SEDKF; SED with elevated blood lysosomal enzymes
Parent terms: is a autosomal recessive disease; is a spondyloepiphyseal dysplasia
